microRNA set: PCNX1
Species: Homo sapiens
Database: miEAA, miRTarBase mature

microRNAs (18):
hsa-miR-5688, hsa-miR-603, hsa-miR-4637, hsa-miR-4646-3p, hsa-miR-590-3p, hsa-miR-17-5p, hsa-miR-2355-3p, hsa-miR-495-3p, hsa-miR-374a-5p, hsa-miR-329-3p, hsa-miR-6831-3p, hsa-miR-3941, hsa-miR-4282, hsa-miR-148b-3p, hsa-miR-362-3p, hsa-miR-8485, hsa-miR-510-3p, hsa-miR-3912-5p
